microRNA: gga-miR-6589-5p
Species: Gallus gallus
Database: miRDB v6.0
Method: targets predicted by MirTarget, scored from 50 to 100; a score above 80 is most likely real

Predicted targets, score 80 to 90 (44):
- ARK2N (arkadia (RNF111) N-terminal like PKA signaling regulator 2N)
- BTNL13 (butyrophilin like 13)
- CACFD1 (calcium channel flower domain containing 1)
- CCDC9B (CCDC9B coiled-coil domain containing 9B)
- CCNJ (cyclin J)
- CLCN1 (chloride voltage-gated channel 1)
- DERL2 (derlin 2)
- DNAJC7 (DnaJ heat shock protein family (Hsp40) member C7)
- DOT1L (DOT1 like histone lysine methyltransferase)
- EIF4E (eukaryotic translation initiation factor 4E)
- ENDOD1 (endonuclease domain containing 1)
- EXOC6B (exocyst complex component 6B)
- EYA3 (EYA transcriptional coactivator and phosphatase 3)
- GPR135 (G protein-coupled receptor 135)
- GUSB (glucuronidase beta)
- HECTD2 (HECT domain E3 ubiquitin protein ligase 2)
- HOXB9 (homeobox B9)
- INTS6 (integrator complex subunit 6)
- KCNG3 (potassium voltage-gated channel modifier subfamily G member 3)
- LOC121106434 (thymic stromal cotransporter homolog)
- LOC770271 (uncharacterized LOC770271)
- LZTS3 (leucine zipper tumor suppressor family member 3)
- MED24 (mediator complex subunit 24)
- MIA3 (MIA family member 3, ER export factor)
- NEUROD4 (neuronal differentiation 4)
- NLGN1 (neuroligin 1)
- NMNAT2 (nicotinamide nucleotide adenylyltransferase 2)
- NXPH3 (neurexophilin 3)
- PDC (phosducin)
- PRICKLE1 (prickle planar cell polarity protein 1)
- RABGAP1 (RAB GTPase activating protein 1)
- RHCE (Rh blood group CcEe antigens (I blood group))
- RTN4RL1 (reticulon 4 receptor like 1)
- SKI (SKI proto-oncogene)
- SLC7A11 (solute carrier family 7 member 11)
- SPOCK3 (SPARC/osteonectin, cwcv and kazal like domains proteoglycan 3)
- SV2C (synaptic vesicle glycoprotein 2C)
- SYT13 (synaptotagmin 13)
- TMEM117 (transmembrane protein 117)
- TRPC4AP (transient receptor potential cation channel subfamily C member 4 associated protein)
- TSHZ2 (teashirt zinc finger homeobox 2)
- USP9 (ubiquitin specific peptidase 9)
- XKR6 (XK related 6)
- YPEL2 (yippee like 2)

Predicted targets, score 90 to 100 (13):
- CBP2Q1A (corneous beta protein family 2 subfamily Q member 1A)
- HMGN5 (high mobility group nucleosome binding domain 5)
- LCT (lactase)
- MLXIP (MLX interacting protein)
- NFATC1 (nuclear factor of activated T-cells 1)
- OLA1 (Obg like ATPase 1)
- PDZD8 (PDZ domain containing 8)
- RAMAC (RNA guanine-7 methyltransferase activating subunit)
- RSPH9 (radial spoke head component 9)
- SOGA1 (suppressor of glucose, autophagy associated 1)
- TAOK3 (TAO kinase 3)
- TBC1D9B (TBC1 domain family member 9B)
- TMEM59L (transmembrane protein 59 like)

Transcript models since retired from RefSeq, score 80 or more (32):
- XM_015286931
- XM_015291993
- XM_015283536
- XM_015280439
- XM_015278522
- XM_015298555
- XM_418926
- XM_015286930
- XM_015291652
- XM_015289446
- XM_015297521
- XM_015294037
- XM_015291659
- XM_015286932
- XM_015291656
- XM_015291658
- XM_015286525
- XM_015292274
- XM_015297523
- XM_015282498
- XM_015298362
- XM_015286929
- XM_015297522
- XM_004937339
- XM_004949035
- XM_015276629
- XM_420892
- XM_015286063
- XM_015291653
- XM_015283644
- XM_429188
- XM_015291654
